Transcription factor: TCF15 (transcription factor 15)
Species: Homo sapiens
Database: DoRothEA, low-confidence levels D and E
Confidence scale: A (highest, curated) to E (lowest, predicted from motifs or co-expression)

Confidence E, positive mode of regulation (182):
MMRN2, USHBP1, HACD1, CIMAP1D, GNG11, FRMD3, LIPE, HECW2, PLAAT3, TMEM273, EGFL7, CD36, COX4I2, HYAL1, HSPA12A, MARCHF2, ZFP92, ABLIM3, TAMALIN, TNFRSF4, ADRB1, CBX2, GDF6, TCF7L1, CAVIN1,
RBP4, HSPB6, FGFR1, CDC42EP2, FAM162B, SCARF1, SH2D3C, FXYD1, FABP5, PCDH12, DYSF, JAM2, CLDN5, THBS4, RASGRF2, NOVA2, ANXA3, EFHD1, ARHGEF15, ENPEP, NPR1, BTNL9, SHISA6, ADAMTS7, PDE9A,
IL3RA, PKN1, MSX1, ADRA2B, CARD10, LRRC55, COL6A1, AVPR2, METRN, RASIP1, CAVIN2, NES, CDKN1C, MCRIP1, CCDC92, KL, LPL, HOXB2, TIE1, TMEM88, DIPK2B, EXOC3L1, HIGD1B, FGF12, KDR,
EFEMP2, ECSCR, PLVAP, GJA4, SPARCL1, CDH5, MESP1, C1orf198, OR51E1, SEMA3G, SOX17, CA4, RRAS, GNAZ, NOTCH4, TESC, CORO2B, C14orf180, COX6A2, TMC7, ID3, CRHBP, CD300LG, ST3GAL3, CBFA2T3,
KANK3, IZUMO1, PPP1R14A, DLL4, CLIC5, KIF17, ZBTB46, PTMS, CCDC85B, CABP1, RBP7, COX7A1, COL4A2, COLEC11, FABP4, BST2, VIP, CCM2L, PKD1L1, CD34, SLC14A1, VAMP5, MUC3A, ESAM, NRARP,
PDGFB, PALM, MCAM, EHD2, GIMAP1, RASD2, HES4, LAMA4, PLIN4, RGS3, JAG2, NRN1, TEK, RAMP3, LTF, GPR4, ADGRF5, HSPA12B, C2CD4C, RILP, IL27RA, HIC1, SCN4A, EMILIN3, SPAAR,
CYYR1, PPARG, GPIHBP1, HSPB2, NHERF2, AIF1L, ROBO4, TINAGL1, CSPG4, BCL6B, LIMS2, F8, ICAM2, SOX18, BAALC, TPM2, SHANK3, S1PR1, RGCC, IFI27, AGAP2, SAMD14, KLF2, ITPKB, PECAM1,
FLT4, FUT1, ADCY4, PPP1R1A, MIER2, PKN3, TMEM204
